Organism: Sus scrofa
Source: Gene Ontology annotations
Aspect: cellular component
Evidence codes: IBA biological aspect of ancestor; IEA electronic annotation

Genes annotated directly (2):
- CFAP69 (cilia and flagella associated protein 69): is active in, IBA | located in, IEA
- LOC102166225 (nephrocystin-4): is active in, IBA | located in, IEA

Genes annotated directly: is active in, IBA (6):
A0A8W4FHF6, ARL13A, HYLS1, IFT122, IFT20, IFT88

Genes annotated directly: located in, IEA (19):
VWF, MCHR1, WDR19, BBS4, GLIS2, SEPTIN9, SSTR3, RAB8A, GALR3, SUFU, SEPTIN7, PKD2L1, GLI2, GLI3, DRD5, GPR83, TUBG2, CEP89, DRD1

Further genes annotated to more specific terms (101):
ABCA4 ANK3 ARL13B ARL3 ARR3 ATP1A4 C10H1orf115 CDC14A CDHR1 CEP250 CERKL CETN2 CETN3 CFAP410 CFAP96 CIB2 CNGA2 CNGA4 CNGB1 CNGB3 CRB1 DCDC2 DCLK2 ENKD1 FAM161A
GALR2 GNA11 GNAQ GNAT1 GNAT2 GNAT3 GPR161 GRK1 GRK2 GRK7 GUCA1A GUCA1B GUCY2D IFT52 IFT57 IMPG1 IQCB1 KNCN LCA5 LOC100515559 LYAR MAGI2 MAP1A MAP1B MC4R
MKKS MYO3B MYO7A MYRIP NPFFR1 NPY5R OCRL OPN1SW OPN5 PCARE PCDH15 PDC PDE6A PDE6B PDE6C PDE6G PDE6H PEX6 PHYH PIP4K2A PKHD1 PRCD PROM1 PRPH2 PTGS1
RAB27A RD3 RGS9BP RHO ROM1 RP1 RPGRIP1 RPGRIP1L RSPH9 SAG SDCCAG8 SLC24A1 SLC24A4 SMO SPATA7 SPTBN5 STRC TBCC TOPORS TSGA10IP TTLL4 TTLL6 TULP3 USH1G VCAN
WHRN

GO term: non-motile cilium
A cilium which may have a variable array of axonemal microtubules but does not contain molecular motors.
Identifier: GO:0097730
Synonyms: immotile cilium; nonmotile cilium
Parent terms: is a cilium
Child terms with annotated genes: 9+0 non-motile cilium (97); 9+2 non-motile cilium (8); non-motile cilium membrane (6)
